# abnormal cerebellar layer morphology

Organism: Mus musculus (genes given as human orthologs)
Source: Harmonizome dataset MPO Gene-Phenotype Associations
Set type: phenotype
Association: gene-phenotype associations from phenotyping studies of knockout mice
Measurement: association by various assays depending on phenotype

any structural anomaly of the laminar structure of the cerebellar cortex comprising the gray matter of the cerebellum (Mammalian Phenotype Ontology, MP_0009956)

Genes (176):
AARS1, ABCD2, ABL1, ACP2, ADAMTS4, AFF1, AGA, AGTPBP1, AHI1, AIFM1, AKAP12, AKT3, ALS2, ANK1, ANK3, AP4B1, APC2, ARCN1, ARSA, ARSG, ASS1, ASTN1, ATF2, ATM, ATOH1,
ATP1B2, ATP2B2, ATP7A, ATXN1, ATXN2, ATXN7, B4GALT2, BCL2L2, CACNA1A, CACNA2D2, CADPS2, CAMK4, CASP3, CBLN1, CCND2, CCR10, CDK5R1, CDKN2C, CEND1, CERS1, CERS2, CHP1, CIT, CLCN7, CLN3,
CNTN1, CNTNAP1, COMMD3-BMI1, CP, CRYBB2, CSTB, CTNNA2, CXCR4, DAB1, DAB2IP, DNER, DNM1, DPYSL5, EBF2, EDARADD, EEF1A2, EGFR, EN2, EPM2A, ERBB3, FA2H, FGF17, FMR1, FOXP2, FZD4,
GAS1, GJC2, GLB1, GLI3, GLRB, GM2A, GNPAT, GPR37L1, GRID2, GRIN2C, HERC1, HEXB, HSD17B4, IDUA, IL1RAPL1, INPP4A, IREB2, KCNJ6, KIF14, KL, KLHL1, KRT1, LGI1, LMNB2, LRP8,
LYST, MAP1B, MAP2, MAPK8IP2, MECP2, MID1, MSX2, MTHFR, MYH10, MYO5A, NAGLU, NCOA1, NDUFS4, NEUROD4, NFIA, NFIB, NPC1, NPC2, NR1D1, NTRK2, PAFAH1B1, PAX6, PDYN, PEX2, PFDN5,
PHYH, PI4K2A, PITPNA, PLP1, PLXNA2, PLXNB2, POMK, POU1F1, PPT1, PREX2, PRKAB1, PRNP, PSAP, PTCH1, PTF1A, PURA, PVALB, QKI, RB1, RELN, RORA, RPL27A, SCN8A, SCYL1, SEMA4C,
SERPINE2, SGCE, SIL1, SKOR2, SLC1A3, SLC9A1, SMPD1, SPARCL1, SPTBN2, STK38L, STUB1, SUMF1, THRB, TMEM176B, TNIK, TOR1A, TP53, TPP1, TRIM2, TRPC3, UBE4B, UGT8, UNC5C, USP14, VIM,
ZNF423

Link: http://www.informatics.jax.org/searches/Phat.cgi?id=MP:0009956
